GOBP_RELEASE_OF_SEQUESTERED_CALCIUM_ION_INTO_CYTOSOL_BY_ENDOPLASMIC_RETICULUM
Mus musculus, MSigDB 2026.2.Mm, GO biological process

release of sequestered calcium ion into cytosol by endoplasmic reticulum

Exact source: GO:1903514

Members (34):
Fkbp1b, Fkbp1a, Pln, Calm2, Tmem38a, Ank2, Calm3, Chd7, Camk2d, Ryr1, Mettl21c, Gstm7, Dhrs7c, Ccr5, Gsto1, Casq2, Akap6, Hrc, Slc8a1, Casq1, Dmd, Cacna1c, Ryr2, Ccl3, Tmem38b,
Fasl, Nol3, Trdn, Ryr3, Sri, Pde4d, Calm1, Itpr1, Calml3
